enterobactin biosynthetic process
Escherichia coli K-12, Gene Ontology annotations

The chemical reactions and pathways resulting in the formation of enterobactin, a catechol-derived siderochrome of Enterobacteria; enterobactin (N',N',N''-(2,6,10-trioxo-1,5,9-triacyclodecane-3,7,11-triyl)tris(2,3-dihydroxy)benzamide) is a self-triester of 2,3-dihydroxy-N-benzoyl-L-serine and a product of the shikimate pathway.

Identifier: GO:0009239
Synonyms: enterobactin anabolism; enterobactin biosynthesis; enterobactin formation; enterobactin synthesis; enterochelin biosynthesis; enterochelin biosynthetic process
Parent terms: is a catechol-containing siderophore biosynthetic process; is a macrolide biosynthetic process
Aspect: biological process
Evidence codes: IBA biological aspect of ancestor; IDA direct assay; IEA electronic annotation; IMP mutant phenotype

Genes annotated directly (9):
- entC (isochorismate synthase EntC): acts upstream of or within, IMP PMID:2536681; IMP PMID:9795253 | involved in, IEA
- entA (2,3-dihydro-2,3-dihydroxybenzoate dehydrogenase): acts upstream of or within, IMP PMID:4928016 | involved in, IDA PMID:21166461; IEA
- ybdZ (enterobactin biosynthesis protein YbdZ): acts upstream of or within, IMP PMID:20845982; IDA PMID:28880538
- entH (proofreading thioesterase in enterobactin biosynthesis): acts upstream of or within, IMP PMID:17675380 | involved in, IEA
- entE (2,3-dihydroxybenzoate-AMP ligase): acts upstream of or within, IMP PMID:4939766 | involved in, IDA PMID:19699210; IDA PMID:21166461; IBA; IEA
- entB (enterobactin synthase component B): involved in, IDA PMID:19699210; IDA PMID:9485415; IEA
- entF (apo-serine activating enzyme): acts upstream of or within, IMP PMID:9485415 | involved in, IBA; IEA
- entD (phosphopantetheinyl transferase EntD): acts upstream of or within, IMP PMID:4939766 | involved in, IEA
- fadK (medium-chain-fatty-acid--CoA ligase): involved in, IBA

Complexes and other annotated entities (2):
- entAE 2,3-dihydroxybenzoate-AMP ligase complex: involved in, IDA PMID:21166461
- entBE aryl carrier complex: involved in, IDA PMID:19699210
